Gene list: musculoskeletal system disease
Species: Homo sapiens
Database: Harmonizome dataset GWASdb SNP-Disease Associations
Description: A disease of anatomical entity that occurs in the muscular and/or skeletal system. (Human Disease Ontology, DOID_17)
Link: http://jjwanglab.org/gwasdb/gwasdb2/gwasdb2/go_trait/DOID:17
Set type: disease
Association: gene-disease associations by manual GWAS curation
Measurement: genetic association by data aggregation from genome-wide association and other genetic association studies

Genes (1617):
GC, NADSYN1, CYP2R1, TSBP1, SLC2A9, WDR1, HLA-DRA, ABCG2, MICA, BTNL2, MSH5, IL33R, CFB, TNXB, STAT4, PRRC2A, MCM8, CLNK, SLC17A1, HCG23, PKD2, HLA-DQB2, NOTCH4, TAP2, SLC17A3,
HLA-DQA1, CARMIL1, TMEM150B, GCKR, ZNF518B, WNT16, SLC17A4, AGER, WLS, HSPA1L, HLA-DPA1, TNPO3, LPP, IL18RAP, WHR1, CCDC170, EPDR1, OPTN, HLA-DQA2, SLC22A11, SLC44A4, HLA-DQB1, SLC17A2, PBX2, C2,
IL18R1, SLC9A4, ITGAM, LY6G5C, FNDC4, AIF1, ARID5B, PPT2, UIMC1, LY6G6F, APOM, ATXN2, SLC22A12, HLA-C, SOX5, UBE2L3, NRXN2, SLC16A9, TRIM31, SCGN, FAM3C, GTF3C2, MUC22, ERAP1, BLTP1,
RBFOX1, IFT172, ATF6B, ATP6V1G2-DDX39B, MACROD2, ETS1, CD247, LRP5, EHMT2, TNIP1, INHBC, CPED1, WDFY4, SKIC2, TRIM10, TNFAIP3, CETP, TRIM26, HLA-DPB1, PSORS1C1, HROB, EGFL8, TRIM40, BAG6, CHN2,
HLA-DOB, FHIT, SLC9A2, LOC100294145, FUBP3, PRKN, CNTNAP2, RNF5, IL23R, PXK, ABO, PDZK1, SH2B3, EIF2B4, CTNNA3, OPCML, ZNF513, PPM1G, R3HDM2, JAZF1, KIAA0319L, BANK1, LOC100506023, UQCC2, SNX17,
NRBP1, SP7, ZNF512, GPSM3, SPATA31H1, BBS9, IL1R1, TRIM38, BLK, PTPN2, MUCL3, TRHR, SORCS2, HELQ, PRIM1, BRSK1, DLGAP1, BANP, GPN1, JAG1, TNFRSF11B, DOK6, NFKBIE, TRIM46, RREB1,
LY6G6C, C6orf47, PPP1R11, CCR6, TRIM15, SMG6, IL12RB2, TLK1, H1-2, HLA-B, CSMD1, NPAS3, RSBN1, AGBL4, ATG5, IL36R, ESRRG, SLC4A1AP, TTC7A, PCDH9, MAP4K2, LOC100505718, DLG2, GPR19, HNF4G,
HLF, H2AC4, BAZ1B, ATAT1, DCSTAMP, A1CF, RHBDL2, LRMDA, HFE, AXIN1, H3C2, DHX16, MEPE, MPP7, RBMS3, PTPRD, HCG18, PHRF1, CD80, LIN28B, ABCC9, MARK3, RHPN2, IP6K3, YDJC,
AGPAT1, SFMBT1, MLXIPL, HOXC4, STPG2, RIN3, RASGRP3, PRRT1, SPP1, ZMIZ1, IRF5, RPS6KA5, TBL2, LINGO2, SHISA9, WWOX, ZNF483, TAGAP, VARS1, ITPR3, H4C3, IDUA, IGF1R, H2BC1, EIF3E,
HLA-DOA, DNM3, ASH2L, ADGRG6, SLCO3A1, BRD2, ADARB2, PML, H1-6, AKAP13, PVT1, HCG26, BABAM2, TRAF1, SAMD9L, ZSCAN26, POLR1HASP, RNF115, SLC9A9, VWA7, SPRED2, OVOL1, DUXA, ANKS1A, LYN,
RXRG, OTOGL, FTO, NELFE, ATP10B, SLC8A1, VARS2, SKOR2, GDF5, SGCD, AVEN, CDKAL1, UBE2Q2, PUS10, POLG, FOXP1, LINC00305, VPS52, HSPB7, PALM2AKAP2, PSMB8, ROBO2, NME8, NEDD4, MAGI3,
KIRREL3, FADS1, GRB2, BLTP3A, ANXA3, GPANK1, CLCA1, AKAP6, TRIM39, PIGN, SAMD12, ABCA13, RNF39, FMN2, ENOX1, NR5A2, REL, ANTXR2, RAMP1, UNC5C, PGBD1, ADGRV1, DAB1, BBS5, ICA1,
GRB10, LAMC2, TBC1D1, MOB3B, MYO18B, PPM1H, SPTBN1, GRK4, BAG3, LEKR1, TCF19, TBC1D8, KIF21B, CDKN1B, RYR3, AVL9, CDH13, ZSCAN31, TNR, UPK1B, MCTP1, DPH2, CCHCR1, SYCP2L, TGFBR3,
ILRUN, RORA, DSCAM, BTN2A1, ANKRD55, SAXO1, IL2RA, DOT1L, NUBP2, TMTC1, HLA-DMB, PDE4B, PLCL1, REDIC1, METAP1D, H4C2, GALNT18, NRG1, ADGRB3, ANKRD44, SLC15A4, DCDC1, LRP1B, ITPR1, MUC21,
XKR6, ATP6V1G2, CLDN10, RELN, ITGAX, DYNC2H1, COL11A1, ASIC2, PSORS1C3, PARD3B, N4BP1, DYSF, CNTLN, IKZF3, MAPT, RAF1, SF1, ESR1, AUH, TNFSF11, KRT82, PTPRT, ANTXR1, ARL15, GPATCH1,
COL28A1, ASTN2, SCML4, FARP1, CAST, TUT7, MAGI2, FLJ32955, TDRD3, CCDC85A, GRIN2A, KAT5, VSTM4, ARID1B, NRP1, TLL1, SLC12A3, MSRA, DSCAML1, NTRK3, CD160, NUDCD1, DKK3, PDXDC1, GLT8D1,
DGKQ, NLGN1, FADS2, UGT3A2, RBFOX2, CAMK2D, FCGR2A, PRKCB, ANXA6, BACH2, USF3, FAM167A-AS1, DCDC2, FGF1, NFKBIL1, ERBB4, ALDH18A1, H2AC1, BCL2L15, PSMB9, CALCR, PAIP2B, SEMA6D, NRG4, GAB1,
LRRC18, PDE2A, OFCC1, KRT84, SYNGAP1, MMEL1, CCSER2, RASSF8, PYGM, ABI3BP, MSH2, PADI2, CAMK2B, EXO1, NUP205, WIPF1, CDH18, GALNTL6, PTPRM, BCAT1, THSD7B, CPN1, NLRP11, TSPAN9, MPV17,
SLC39A11, EYS, LPA, ZBTB17, TMEM263, CNTN4, BCL7B, LMX1A, ULK4, NELL1, SLIT2, CSMD2, TASP1, APOC1, FRMD4A, TRIM54, NXPH1, MCCD1, EXT1, PPARD, USP3, DNAH9, LIMCH1, CSNK2B, TMEM258,
DDX39B, CLIC1, ADGRG5, PCSK5, ZBTB22, SLCO1B1, ALDH7A1, KAT2B, PACRG, COL11A2, SNHG32, MTMR2, NCK2, ICOSLG, VPS13B, NAALAD2, ERC2, TMC1, F13A1, NAALADL2, CD40, DEXI, PLCB1, HSD17B8, LST1,
FBN2, KPNA5, MUC1, AIRE, PRKAG2, PPT1, GNL3, RTKN2, PTPN22, TANC1, ICOS, BUD13, CRTC1, PHTF1, CAMK1D, CASTOR1, ABCF2, ITPRID2, KIF26B, PLEK, GAB2, AFF1, ARHGAP31, PBX1, GDPD5,
MEF2C, THSD4, EPHA5, SHMT2, CRHR1, CTLA4, BCAS3, UBASH3A, BEGAIN, ATP8A1, RYR1, ELF1, TRIM66, PHLDB2, CDH23, MCF2L2, LOC100506274, ORC4, HCG27, PRKG1, SLC24A4, STK24, KIF5A, ATP6V1B1, ADAM19,
LOC100287329, POLR3C, OCA2, FTCDNL1, CLMN, COL17A1, HDAC5, HIP1, PADI4, ADAMTS18, SEC24B, RBM6, CREBL2, MCF2L, C5, ANO6, PTBP3, ANK2, CCL27, COL6A4P1, ACVR2A, TNF, COL4A2, NXPH4, GBA1LP,
MBD5, MBP, RPL13A, CNTN6, AP5B1, SLC5A6, WNT2, KLHDC8B, MAP3K4, FLRT1, C8orf34, NUDT17, LBX1, LPL, MECOM, RAP1A, PSMA4, MACIR, MAML2, HCG22, FAM107A, KCNT2, NRCAM, ELMO1, MIMS1,
NUSAP1, KDM3B, SPSB1, ZKSCAN4, CELSR2, NOL10, CNTFR, APOE, PHF21A, DUS4L, TMEM39A, JAKMIP1, CDSN, NKAPL, CD84, ZPR1, LOC100506901, COG5, HNF1A, ZWINT, PPP1R10, KPNA3, INSR, TIMMDC1, SLC25A43,
EEFSEC, AKT3, RIT2, REEP3, MICB, LTF, NMNAT2, OR12D3, SCUBE1, IPMK, RAB14, RTP3, RUNX1, GNL1, JMJD1C, CEP89, SLC7A1, MDGA2, DENND1B, LOC339975, RYR2, XKR9, OLFM2, ASB18, QRICH2,
UQCC1, RSPH14, ADD2, APOA5, CLSTN2, GABBR1, NRBF2, C6orf15, PNP, LMNTD2, DDX6, ITGA4, SLC6A11, ADGRA2, SLC14A2, ECE2, ZNF175, UTRN, DAXX, HIVEP3, CTIF, MCAT, LOC401324, CPNE4, ASB15,
PHACTR3, CYP19A1, SOX6, OSBPL1A, PRKCH, PDS5A, MDC1, COL2A1, RPS18, TSPAN5, ZNF302, STMN2, MAOA, SPOCK1, FOXO3, CLEC16A, DNAJC5B, TAPBP, LRRC2, ZNF112, PAPOLA, TLE4, TIMP2, ABCA1, PLEKHA1,
SH3BP5, MFHAS1, SCN3A, CKAP5, ACKR1, ETFA, FRK, NAV3, ISG20, IBSP, LOC100130458, IFI16, NRM, GPC6, LOC100133286, FGFR2, RCHY1, FAM133A, SORBS2, MYOF, NTN1, CEP128, PCM1, CARD9, VTCN1,
SLC22A7, LOC100507377, CTNNBL1, TACR3, CYP2C8, ZNF165, IFIT1B, IL6R, STK36, FMN1, TSHR, PRICKLE1, SLC1A2, UBN2, IL11RA, RPS6KA1, HTT-AS, IL12B, SENP6, EFEMP1, GSAP, UBXN4, VPS45, CNKSR3, TRAF3IP2-AS1,
PFKP, IL21R, GCH1, DNAH10, NRG3, PRDM16, B3GALNT1, UMOD, IQCH, PON1, ARHGEF3, LEF1, USP2, ZKSCAN8P1, CD28, LDLRAD3, LRP4, PTK7, SEMA6B, TRPS1, TRAPPC9, CD2AP, PLEKHA7, CRPPA, PDE10A,
LOC339862, HYCC1, FBXL17, PHACTR1, MAST4, CATSPER3, LOC643770, DOCK9, DCLRE1C, SPATA6L, SPATA31E1, AUP1, HK2, SLC29A3, NTNG2, DYNC1H1, UNC13C, CNTNAP4, RERE, BMPR2, F5, TP63, KLHL5, HBG2, TBC1D31,
TOMM40, LEMD2, CHST11, CCDC102B, CNDP1, ETFB, PTPN14, ZNF204P, AOPEP, SHISAL1, HTR4, DYNC1I1, UHRF2, HPCAL1, CEP43, RNASET2, MLN, PIGZ, KCNH8, CFL1, CACNG4, ABLIM3, FBXL18, SPMIP2, AGAP1,
CERS6, RAB40C, STOX1, SLCO1C1, PRL, PIGQ, CDK6, MALRD1, APOC1P1, DNAI1, ACER1, LMBRD2, FGF14, SPTLC3, ACAN, NUFIP1, LAMA1, UCK2, GPALPP1, NGF, TSPYL5, ENAH, MRPS31, PDE4D, ZRANB3,
SCN7A, C1QTNF2, ZFHX4, SGIP1, TENM2, MYH14, PHF11, R3HDM1, ZBTB38, LCT, ENHO, OR2W1, SPSB4, BAX, SLC2A11, HPSE2, PAPOLG, PEAK1, BLM, TUSC3, HLCS, SLC28A3, EIF3F, NECTIN2, MN1,
ALPL, COBLL1, RNF44, CNTNAP5, FRAS1, TRHDE, APOBEC4, SLC48A1, PRKCE, SCN11A, SLC71A2, GSN, POLR1H, MYT1, PARVA, RSPO2, PPP1R18, OLFM3, PRIM2, SPCS2, PPP2R3C, LZTR1, LOC100505938, LOC728755, EMILIN2,
WWC1, TRAF3IP2, OR4A15, NEGR1, SEZ6L2, CALN1, NKX2-1, ARL8B, SLAIN2, HSPA14, TRIM41, CDK5RAP2, ALX4, TAF1B, NHERF1, CDH5, SULT2B1, TBC1D22A, CCDC91, RGMA, RAB3GAP1, CTNND2, CES5A, CDNF, GNA12,
SPHKAP, MARCHF1, KMT2C, EIF4E3, APCDD1, ARHGAP26, NACA2, TMC2, GLIS1, EDAR, NSRP1, OSBPL2, SMIM23, HSPA1B, HLA-F-AS1, PDZRN4, PPA2, NTMT1, LOC285819, MMP16, ADAMTS1, CDKL1, COLEC12, ERCC4, GNAO1,
LIMS1, ALDH1A2, FREM1, BAZ1A, CFTR, GNA14, ANAPC4, TDP2, GRK5, CSF2RB, C9orf152, DACH1, SHKBP1, SEC14L5, GRIK4, MPRIP, SLC9A8, EMSY, FOXO1, ARB2A, LOC100506446, YTHDC2, RASGRP2, DNAJC7, FAM135B,
TMEM135, ZNF789, NPAT, DEPDC5, ATP10D, DNAH8, CHRND, KYNU, PPP6C, PARD3, ZNF385B, FRA10AC1, ACSF3, VCAN, ABCB5, LOC100507175, IQCK, MYRF, LIPC, HOTTIP, HCG9, LLGL1, MYO16, HECW1, GLIS3,
DLGAP2, DAPP1, TRPC1, SRCIN1, ARMC2, ATXN1, TIAM2, CNST, POU5F1, PRR16, GYPC, RERG, GRM3, CYP1B1, ST6GALNAC3, LINC00303, MXD3, NCAM2, PHF20L1, DCPS, KIF16B, APOL3, MRC2, PRDM5, PLPPR1,
GRIA4, FBXL7, KAZN, KCNAB2, CREB3L2, APCDD1L, GPRC5B, PLXNA4, CYTH1, SMAD3, SDK1, IGF1, ADAMTS17, ZNF667, SARNP, ANK3, PCDH7, CALHM4, ZNF438, CNDP2, KIAA0319, PDE7B, TLR1, ARMS2, COL13A1,
OSMR, PDC, MVB12A, MUS81, FA2H, CCDC146, SLC38A7, DARS1, PSMB2, INF2, AMFR, ZBBX, KCNB2, LOC643542, SP100, ELF5, RNF152, LY6G6D, ASAP1, ELOVL6, MYH13, RXFP2, RANBP17, PUM1, PRKAR2B,
CCDC83, NTM, MICAL3, CDC42BPB, SLC26A9, SOAT1, SH3BP4, ELOVL5, MYO5B, MTUS2, MARCHF8, CHL1, CAPN7, GRAMD1B, IPO8, AFF3, SGCG, CACNB4, CNTN5, SHISAL2A, KANSL1L, SLC26A5, ZNF423, TATDN3, NPAS2,
C12orf42, SETD5, GUCY2D, EFNA5, GRIK2, FEN1, LRRC49, CATSPERB, MAP2K6, SDK2, LDLR, TNFRSF1A, FOXK1, ANKRD12, VWC2L, SLIT3, PIK3CB, GPR137B, RIMS1, KCNJ6, EPAS1, VIT, KCNQ5, ADCY8, LAMB4,
NELL2, RAB5A, CAMKMT, FIBP, TSPAN11, GET1, ZNF618, CELF2, ST3GAL3, OARD1, SCARA3, LRP11, COA8, WDR7, NRP2, NACC1, NRDE2, ATP8B1, TGFB2, GALNT17, NFRKB, KRT73, LINC00540, LSM4, SLC38A4,
DPYD, NYAP2, KHDC1L, KDM4B, DMD, CSNK2A2, EPB41L4A, CACNA2D1, NCKAP5, TESK2, UTP20, ADAMTS16, LOC100128714, CALCA, ST8SIA1, CDH4, ME2, TEAD3, MAP3K19, DAZAP1, STK32B, LAMA3, LOC729506, CSN1S2AP, WDR62,
ST6GAL1, SERPINE2, FLJ46010, SLC35F3, PHF2, MCTP2, TIRAP, TCF12, MATN2, AMPD3, DGKI, KCNQ1, CHGB, IL1RAP, SEZ6L, LOC145845, SCCPDH, REST, SOSTDC1, RPGRIP1L, LRRC41, IFT80, HS6ST3, TPTE2P6, KLHL3,
BMERB1, HLA-DMA, THRB, CACNA1I, HNF4A, CLEC2D, DGKB, PID1, BMPER, GRID1, TFB1M, PPP6R1, GABRG3, MACF1, ITPR2, BDKRB2, XDH, HIC2, THAP10, SVEP1, RWDD1, MMP20, CHN1, HM13, ZFP57,
EEF1DP3, THYN1, TPTEP1, RSPH4A, KCNMA1, PNPLA6, TBXAS1, TLN2, CTDSPL, PRICKLE2, DMRTB1, ETV7, RNLS, DNER, FMNL2, APOB, TULP1, BTBD10, THADA, STAU2, SP140, RHOG, OR8A1, ADRA1B, TCF4,
ACMSD, ANO2, CLASP2, PDSS1, PLCG2, KCNK12, KIAA1217, TSPAN15, COL5A3, SLCO1B7, MKRN2, RWDD4, ATP8A2, MEGF11, ZNF217, PTPN1, CCT5, PANK4, SFSWAP, PEBP4, EIF4G1, WSCD2, USP6NL, LDAF1, GALNT2,
CMTM8, HTR7, L3MBTL4, NCOA7, PPHLN1, ABR, GSTM1, GOLGB1, RIPK4, ATP10A, ADAD1, SARM1, CDHR5, GRAP2, CREB5, MOG, MPZL1, TEKTL1, ZNF460, ABCB1, SWAP70, DDX55, LINC02873, LSS, GRAMD4,
RRBP1, SPATA17, PTPRC, DENND1A, ARHGEF18, TM4SF4, SH3BP2, KCNS3, TTC28, NHSL1, OXR1, OSBP2, DPP10, FLT1, LRBA, ZSCAN23, LHFPL3, ARMC9, NMT1, CLVS1, CCM2, TCF7L1, ELL, TSPAN16, CDCP1,
KCNH5, IRAK2, CLEC4A, ST8SIA4, MGLL, HNF1B, SLAMF6, ZNF704, CCDC81, PLEKHG1, DTWD2, CHODL, CYFIP1, ROR1, FOXN3, EXT2, DCAKD, DCUN1D2, FAM13A, PTCD3, DYNLT5, SLC22A23, GLRX3, NALF1, GADL1,
KLHDC7A, GOLM1, EXOC4, ALOX5, LARP6, C1QB, ARPC5, FYB1, SPATA2L, PRMT1, FSTL4, ATP9A, FGF13, DOCK1, NOX3, GRM7, ADGRE4P, NUP58, BNC2, SUSD3, TM7SF2, ECI2, CPN2, CADPS2, GABRR2,
KDM1B, SMYD3, MTHFS, MIOS, FBXO32, PLCE1, CARM1, LOC285423, HPGDS, PDE1B, COL25A1, FUT2, TRRAP, PLPPR5, APP, KCNIP4, DPY19L1P1, RNH1, LIN7A, RAI14, ALDH9A1, DDX31, MCM3AP, PCSK2, B4GALNT3,
KCMF1, MCC, AP3D1, TMEM232, RPS6KB1, COL1A2, JDP2, ZNF160, SLC5A12, RPS6KA2, PCAT4, CTNNA2, TOPAZ1, GALNT13, SLC28A1, TMEM97, RAP1GAP2, PMP22, LPAR1, ADGRL4, ALDH1L1, EML6, PTPRS, RAC1, ZNF365,
BACE2, OSTM1, WWP2, LOC100288974, SHC4, IGSF5, CARD8, ALOX15, CSRP1, FER, UBLCP1, RCOR1, TSHZ2, AHI1, CAMK4, PXT1, LRRC20, TMEM51, XYLT1, SLX4IP, AQR, TMEM178A, GAD2, COG6, TBC1D2B,
TMEM132C, AMBRA1, EXPH5, CELF6, TSNARE1, LOC100507462, CCDC162P, NIPBL, LRRFIP1, BOLA3-DT, BBOX1, BEAN1, NDUFA11, VSIG2, AMPH, PCNT, TBX21, GFRA1, SORCS3, GSDMB, FBXW11, USP47, LMNTD1, SIPA1L1, ZFAND4,
ZRANB2-DT, MBL2, IL2RB, GTF3C3, POU2F1, AGTR1, TPH2, SIGLEC6, FBXO38, MGAT5B, TNIK, PSAT1, LRRTM4, LHFPL6, FNDC1, ZNF516, CPVL, LOC285889, OLFM4, ABTB3, ZNF608, CACHD1, ATRNL1, PRKCA, GABRB1,
FAT1, PITRM1, KCTD10, WRN, ARHGAP22, CACNA2D3, EYA4, LARGE1, PLA2G4E, ARHGAP8, SGF29, PCID2, UPF2, ISM1, BRI3BP, WARS2, LINC00578, DIRC3, LINC01121, IL20RA, OR51A7, SMCO4, SEMA5A, AUTS2, PAPSS1,
GOSR1, COL14A1, TNFRSF1B, FARS2, PRKCZ, FABP6, NTRK2, EFCAB11, CDK14, PROX1-AS1, GLRA3, ESPL1, ARHGAP44, ASIC5, PRIMPOL, TACC2, SCHIP1, PDGFD, PLD5, CYP4F8, TRIOBP, POLR1D, SGPL1, CCDC148, ADGRL2,
MCUB, ELK3, ITK, PKM, CNBD1, CRMP1, RAE1, MEG8, FCRLA, GPR37L1, IQCJ, IQCJ-SCHIP1, PRPF31, SYT6, TPST2, BCHE, LOC730102, ASB13, ALKBH8, GRM8, ZNRF3, SH3YL1, GOLIM4, TMEM176A, REC114,
PDSS2, LRRC69, NUP93, TEC, PDZD2, GPR176, SLC6A1, AKNA, TVP23C, GMDS, KLHL28, ROR2, OBSCN, TLCD3A, CHFR, LOC283299, MYO9A, FAM167A, ENPP6, MAMDC2, TNN, NOS1AP, ENPP2, PARP6, NFIA,
CSF1R, CUL5, N4BP2, AGBL1, KCNA2, GIGYF2, EGF, OR51B6, BPGM, SMC5, RRAGD, PLCXD2, AAAS, ABHD10, ARHGAP25, SLC26A7, PDE1C
